NDUFV3
Homo sapiens, Enrichr library BioPlex 2017

Set type: proteins that physically interact with the named protein or belong to its complex
Resource: http://bioplex.hms.harvard.edu/

Genes (12):
- NDUFS3 (NADH:ubiquinone oxidoreductase core subunit S3)
- DNAJC30 (DnaJ heat shock protein family (Hsp40) member C30)
- YIPF3 (Yip1 domain family member 3)
- PRRT2 (proline rich transmembrane protein 2)
- NDUFS7 (NADH:ubiquinone oxidoreductase core subunit S7)
- NDUFA13 (NADH:ubiquinone oxidoreductase subunit A13)
- NDUFA8 (NADH:ubiquinone oxidoreductase subunit A8)
- SERINC1 (serine incorporator 1)
- TMX2 (thioredoxin related transmembrane protein 2)
- NDUFB11 (NADH:ubiquinone oxidoreductase subunit B11)
- NDUFS6 (NADH:ubiquinone oxidoreductase subunit S6)
- SSMEM1 (serine rich single-pass membrane protein 1)
